Set: Revesz Debuse syndrome
Species: Homo sapiens
Database: Harmonizome dataset CTD Gene-Disease Associations
Description: Revesz syndrome is a rare severe phenotypic variant of dyskeratosis congenita (DC; see this term) with an onset in early childhood, characterized by features of DC (e.g. skin hyper/hypopigmentation, nail dystrophy, oral leukoplakia, high risk of bone marrow failure (BMF) and cancer, developmental delay sparse and fine hair) in conjunction with bilateral exudative retinopathy, and intracranial calcifications. (Orphanet Rare Disease Ontology, Orphanet_3088)
Link: http://ctdbase.org/detail.go?type=disease&acc=MESH:C538371
Set type: disease
Association: gene-disease associations by manual literature curation
Measurement: association by literature curation

Genes (1):
- TINF2 (TERF1 interacting nuclear factor 2)
